# Idiopathic retroperitoneal fibrosis

Organism: Homo sapiens
Source: DisGeNET, all sources
Class: Disease or Syndrome

Score below 0.1, mostly text-mined (8):
CCR3 CCR5 IL2RA ISG20 MDM2 CCL11 SMUG1 TRIM63

UMLS: C4048297
